Disease: Trichiasis
Species: Homo sapiens
Database: DisGeNET, all sources
UMLS: C0221259
Class: Disease or Syndrome

Score 0.1 to 0.3 (1):
- GJB2 (gap junction protein beta 2)

Score below 0.1, mostly text-mined (11):
- CSF2 (colony stimulating factor 2)
- CCN2 (cellular communication network factor 2)
- HLA-B (major histocompatibility complex, class I, B)
- HLA-DRB1 (major histocompatibility complex, class II, DR beta 1)
- IFNG (interferon gamma)
- IL1B (interleukin 1 beta)
- IL10 (interleukin 10)
- MMP1 (matrix metallopeptidase 1)
- MMP7 (matrix metallopeptidase 7)
- S100A7 (S100 calcium binding protein A7)
- TNF (tumor necrosis factor)
